Organism: Caenorhabditis elegans
Source: Gene Ontology annotations
Aspect: biological process
Evidence codes: IBA biological aspect of ancestor

Genes annotated directly (1):
- snrp-200 (U5 small nuclear ribonucleoprotein 200 kDa helicase): involved in, IBA

GO term: spliceosome conformational change to release U4 (or U4atac) and U1 (or U11)
Rearrangement of the pre-catalytic spliceosome containing U4 (or U4atac) and U1 (or U11) snRNPs to unpair U4 (or U4atac) from U6 (or U6atac) and release it from the spliceosomal complex along with U1 (or U11).
Identifier: GO:0000388
Parent terms: is a protein-RNA complex assembly; part of spliceosomal conformational changes to generate catalytic conformation
